Organism: Homo sapiens
Source: Harmonizome dataset GO Molecular Function Annotations 2025
Set type: molecular function
Association: gene-molecular function associations from curated gene annotations
Measurement: association by literature curation

Genes (52):
AKAP5, CRB3, KHDRBS1, SGIP1, WASF2, EVL, AFAP1L2, CNTNAP1, ESPN, ADAM12, LANCL1, PTPN12, PTPN22, PRKN, REPS1, WIPF1, SKAP1, NCF1, CABYR, ABI1, MMACHC, GPX1, MAPK15, DAB2IP, ADAM9,
SHANK3, NOXA1, MYPN, CYBA, RUFY1, RAD9A, PLSCR1, CASP9, SHANK1, ARHGAP27, DNM2, ELMO1, ABI2, RUFY2, SOCS4, ADAM15, DPYSL3, MAPT, WAS, CD2AP, CD3E, CBL, GRB2, DRD4, ABL1,
CRK, MICAL1

Gene list: SH3 domain binding
Interacting selectively and non-covalently with a SH3 domain (Src homology 3) of a protein, small protein modules containing approximately 50 amino acid residues found in a great variety of intracellular or membrane-associated proteins. (Gene Ontology, GO_0017124)
Link: http://amigo.geneontology.org/amigo/term/GO:0017124
